Organism: Homo sapiens
Source: SMPDB, Enrichment Map gene sets

Genes (18):
- KMO (kynurenine 3-monooxygenase)
- TPH1 (tryptophan hydroxylase 1)
- IDO1 (indoleamine 2,3-dioxygenase 1)
- HAAO (3-hydroxyanthranilate 3,4-dioxygenase)
- WARS2 (tryptophanyl tRNA synthetase 2, mitochondrial)
- ALDH2 (aldehyde dehydrogenase 2 family member)
- INMT (indolethylamine N-methyltransferase)
- AANAT (aralkylamine N-acetyltransferase)
- WARS1 (tryptophanyl-tRNA synthetase 1)
- AFMID (arylformamidase)
- DDC (dopa decarboxylase)
- ACMSD (aminocarboxymuconate semialdehyde decarboxylase)
- ASMT (acetylserotonin O-methyltransferase)
- AADAT (aminoadipate aminotransferase)
- KYNU (kynureninase)
- CAT (catalase)
- CYP1A1 (cytochrome P450 family 1 subfamily A member 1)
- TDO2 (tryptophan 2,3-dioxygenase)

Pathway: Tryptophan Metabolism
Identifier: SMP0000063
